Organism: Danio rerio
Source: Alliance of Genome Resources disease annotations
Evidence codes: IEA electronic annotation

Associated genes (2):
- trappc6b (trafficking protein particle complex subunit 6B): implicated via orthology, IEA based on TRAPPC6B (Hsa), Trs33 (Dme)
- trappc6bl (trafficking protein particle complex subunit 6B, like): implicated via orthology, IEA based on Trs33 (Dme)

Disease: neurodevelopmental disorder with microcephaly, epilepsy, and brain atrophy
An autosomal recessive intellectual developmental disorder characterized by global developmental delay, severe intellectual disability with poor or absent speech and autistic stereotypic behaviors, microcephaly, early-onset generalized seizures, and hypotonia that has material basis in homozygous mutation in the TRAPPC6B gene on chromosome 14q21.
Identifier: DOID:0060934
Synonyms: NEDMEBA; TRAPPC6B-RELATED CONDITION; TRAPPC6B-RELATED NEURODEVELOPMENTAL DISORDER
Parent terms: is a autosomal recessive intellectual developmental disorder
